Organism: Danio rerio
Source: ZFIN single-gene phenotypes, by affected structure or process
Aspect: zebrafish anatomy

Genes whose perturbation gives this phenotype (9):
- appb (amyloid beta precursor protein b): (cell-cell junction increased amount) appb<zf3355/zf3355> (AB) ZDB-PUB-200625-3; (cell shape) appb<zf3355/zf3355> (AB) ZDB-PUB-200625-3; (cell increased area) appb<zf3355/zf3355> (AB) ZDB-PUB-200625-3
- arhgef19 (Rho guanine nucleotide exchange factor 19): (cell increased size) TU + MO1-arhgef19 ZDB-PUB-171216-5
- grhl3 (grainyhead like transcription factor 3): (cell increased size) TU + MO2-grhl3 ZDB-PUB-171216-5
- irf6 (interferon regulatory factor 6): (ruptured) irf6<zf2064/zf2064> ZDB-PUB-200626-7; (broken) irf6<zf2064> (TU) ZDB-PUB-170926-2
- myo5b (myosin VB): (cell population proliferation increased occurrence) WT + MO1-myo5b ZDB-PUB-140919-1
- pat: (morphology) pat<m560/m560> (AB) ZDB-PUB-970210-18
- snap29 (synaptosome associated protein 29): (decreased thickness) snap29<sa13359/sa13359> ZDB-PUB-190206-10
- tbx5a (T-box transcription factor 5a): (decreased amount) AB + MO2-tbx5a ZDB-PUB-181212-15
- tp63 (tumor protein p63): (cell decreased amount) WT + MO2-tp63 ZDB-PUB-140919-1

Phenotype: periderm
The outermost epidermal layer covering the fish at embryonic stages; derived from the EVL and thought to eventually be replaced by the superficial stratum of the epidermis. Sometimes used synonymously with EVL.
Identifier: ZFA:0001185
Parent terms: is a anatomical entity; is a epithelium; part of ectoderm
